# mitochondrial complex I deficiency, nuclear type 5

Organism: Homo sapiens
Source: GenCC gene-disease validity submissions

Genes (1):
- NDUFS1 (NADH:ubiquinone oxidoreductase core subunit S1): strong (autosomal recessive, Labcorp Genetics (formerly Invitae)) PMID:11349233 PMID:20382551; definitive (autosomal recessive, G2P); strong (autosomal recessive, PanelApp Australia) PMID:11349233 PMID:15824269

Identifier: MONDO:0032610
